Gene set: phosphatidate phosphatase activity (GO:0008195)
Species: Caenorhabditis elegans
Database: WormEnrichr library Coexpression Predicted GO Molecular Function 2018
Set type: genes predicted for the term from their co-expression with genes already linked to it

Genes (74):
- rrc-1 (GTPase-activating protein rrc-1)
- gpa-17 (G Protein, Alpha subunit)
- pmk-3 (Mitogen-activated protein kinase pmk-3;mitogen-activated protein kinase)
- lin-1 (ETS domain-containing protein)
- C09D4.1 (putative MFS-type transporter C09D4.1)
- F11E6.8 (Protein kinase domain-containing protein;Serine-threonine/tyrosine-protein kinase catalytic domain-containing protein)
- rcan-1 (Calcipressin-like protein)
- aakb-1 (5'-AMP-activated protein kinase subunit beta-1)
- snf-1 (Sodium: Neurotransmitter symporter Family)
- rtkn-1 (PH domain-containing protein)
- set-30 (MYND-type domain-containing protein)
- efn-2 (Ephrin RBD domain-containing protein)
- nhr-43 (Nuclear hormone receptor family member nhr-43)
- tmc-2 (TMC domain-containing protein;Transmembrane channel-like protein 2)
- Y65B4A.2 (Peptidase C1A papain C-terminal domain-containing protein)
- ptb-1 (RRM domain-containing protein)
- tag-343 (RNA polymerase II-associated factor 1 homolog)
- nhr-3 (Nuclear hormone receptor family member nhr-3)
- soc-2 (Leucine-rich repeat protein soc-2)
- asd-2 (K Homology domain-containing protein;RNA-binding protein asd-2)
- F54D1.6 (uncharacterized protein)
- his-71 (Histone H3.3 type 1)
- ZC190.4 (SAM domain-containing protein)
- cgt-1 (Ceramide glucosyltransferase 1)
- inx-5 (Innexin-5)
- sem-4 (Spalt-like protein sem-4)
- inx-13 (Innexin)
- F13D11.4 (NAD-dependent epimerase/dehydratase domain-containing protein)
- lit-1 (Serine/threonine kinase NLK)
- twk-13 (Potassium channel domain-containing protein)
- rei-2 (Guanine nucleotide exchange factor rei-2)
- cest-16 (Carboxylesterase type B domain-containing protein)
- exc-7 (RRM domain-containing protein)
- kgb-1 (GLH-binding kinase 1)
- mef-2 (MEF2 transcription factor homolog)
- unc-43 (Calcium/calmodulin-dependent protein kinase II association-domain domain-containing protein;Calcium/calmodulin-dependent protein kinase type II)
- mig-10 (Abnormal cell migration protein 10)
- unc-94 (Tropomodulin)
- unc-49 (Gamma-aminobutyric acid receptor subunit beta;Neur_chan_memb domain-containing protein;Neurotransmitter-gated ion-channel ligand-binding domain-containing protein;Neurotransmitter-gated ion-channel transmembrane domain-containing protein;uncharacterized protein)
- sup-12 (RRM domain-containing protein)
- tpa-1 (Protein kinase C-like 1)
- ccch-1 (C3H1-type domain-containing protein)
- rfip-1 (FIP-RBD domain-containing protein)
- atgp-1 (Aamy domain-containing protein;alpha-glucosidase)
- aat-5 (Amino Acid Transporter)
- nsy-4 (Clc-like protein)
- unc-129 (BMP-like protein unc-129)
- egl-44 (TEA domain-containing protein;Transcription enhancer factor-like protein egl-44)
- twk-18 (TWiK family of potassium channels protein 18)
- fos-1 (Transcription factor fos-1)
- egl-15 (Myoblast growth factor receptor egl-15;receptor protein-tyrosine kinase)
- sek-1 (Dual specificity mitogen-activated protein kinase kinase sek-1)
- gid-2 (RING-Gid-type domain-containing protein)
- F43B10.1 (EF-hand domain-containing protein)
- F40F9.10 (tRNA(Phe) (4-demethylwyosine(37)-C(7)) aminocarboxypropyltransferase)
- fbxl-1 (F-box/LRR-repeat protein fbxl-1)
- sqst-1 (ZZ-type domain-containing protein)
- vhp-1 (Tyrosine-protein phosphatase vhp-1;protein-tyrosine-phosphatase)
- nhx-5 (Sodium/hydrogen exchanger)
- unc-115 (Actin-binding lim zn-finger protein limatin involved in axon guidance)
- inx-17 (Innexin-17)
- pat-4 (Integrin-linked protein kinase homolog pat-4)
- unc-96 (CRE-UNC-96 protein)
- dlk-1 (Mitogen-activated protein kinase kinase kinase dlk-1)
- cnb-1 (EF-hand domain-containing protein;Protein phosphatase 2B regulatory subunit cnb-1)
- kin-20 (Casein kinase I isoform delta)
- lin-18 (Inactive tyrosine-protein kinase RYK)
- kin-29 (Serine/threonine-protein kinase kin-29)
- eat-16 (RGS domain-containing protein;Regulator of G-protein signaling 7)
- hif-1 (Hypoxia-inducible factor 1;PAS domain-containing protein)
- inx-6 (Innexin-6)
- let-756 (Protein let-756)
- dsh-1 (DiSHevelled related)
- ugt-50 (Putative UDP-glucuronosyltransferase ugt-50;UDP-glucuronosyltransferase;glucuronosyltransferase)
